Relations of Homo sapiens B4GALNT2 in curated interaction databases, through Pathway Commons

B4GALNT2 interacts with ARL13B (IntAct/BioGRID) [PMID 32296183]; BSCL2 (IntAct/BioGRID) [PMID 32296183]; FAM209A (IntAct/BioGRID) [PMID 32296183]; HNRNPH1 (BioGRID) [PMID 26760575]; OTX2 (IntAct/BioGRID) [PMID 32296183]; ZRANB1 (BioGRID) [PMID 35944360].